Relations of Homo sapiens MPEG1 in curated interaction databases, through Pathway Commons

MPEG1 interacts with RIN3 (IntAct/BioGRID) [PMID 25814554]; TNS2 (IntAct/BioGRID) [PMID 25814554]; TP53 (BioGRID) [PMID 32807901].